CPT1A (Homo sapiens): relations recorded in curated interaction databases

CPT1A interacts with ADAM7 (BioGRID) [PMID 33961781]; AGR2 (BioGRID) [PMID 30575818]; APP (IntAct) [PMID 30664241]; AQP3 (BioGRID) [PMID 33961781]; ATG16L1 (BioGRID) [PMID 30196744]; ATP1A3 (BioGRID) [PMID 33961781]; ATP2A1 (BioGRID) [PMID 33961781]; ATP2B2 (BioGRID) [PMID 33961781]; ATP5F1B (BioGRID) [PMID 31536960]; ATP6V1B2 (BioGRID) [PMID 31536960]; ATP6V1C1 (BioGRID) [PMID 22939629]; BCKDHA (BioGRID) [PMID 31536960]; BCL2 (HPRD) [PMID 9070836]; CACYBP (IntAct) [PMID 25036637]; CD1A (BioGRID) [PMID 33961781]; CDC42 (BioGRID) [PMID 31871319]; CFTR (IntAct) [PMID 36012204]; CLIC1 (IntAct/BioGRID) [PMID 21988832]; CLN3 (BioGRID) [PMID 20562859, 23464991]; CMTM5 (BioGRID) [PMID 33961781]; COQ9 (BioGRID) [PMID 27499296]; CORO1C (BioGRID) [PMID 31536960]; COX7C (BioGRID) [PMID 31536960]; CPS1 (BioGRID) [PMID 22939629]; CYBA (BioGRID) [PMID 21988832].
CPT1A interacts with CYC1 (BioGRID) [PMID 31536960]; DOT1L (BioGRID) [PMID 35850772]; DUOXA2 (BioGRID) [PMID 33961781]; E2F3 (IntAct) [PMID 22157815]; EFTUD2 (BioGRID) [PMID 28515276]; EIF3C (BioGRID) [PMID 22939629]; ELK1 (IntAct/BioGRID) [PMID 31980649]; EMC1 (BioGRID) [PMID 27342126]; EMC2 (BioGRID) [PMID 31536960]; EMC3 (BioGRID) [PMID 31536960]; EMC4 (BioGRID) [PMID 31536960]; ENO1 (BioGRID) [PMID 22658674]; ERLIN1 (BioGRID) [PMID 22939629]; ESR2 (IntAct) [PMID 21182203]; FBP1 (BioGRID) [PMID 32041737]; FBXO6 (BioGRID) [PMID 22268729]; GABRG2 (IntAct/BioGRID) [PMID 28514442, 33961781]; GP9 (BioGRID) [PMID 33961781]; GPR182 (BioGRID) [PMID 33961781]; GPR45 (BioGRID) [PMID 33961781]; H4C1 (BioGRID) [PMID 30804502]; H4C11 (BioGRID) [PMID 30804502]; H4C12 (BioGRID) [PMID 30804502]; H4C13 (BioGRID) [PMID 30804502]; H4C14 (BioGRID) [PMID 30804502].
CPT1A interacts with H4C15 (BioGRID) [PMID 30804502]; H4C16 (BioGRID) [PMID 30804502]; H4C2 (BioGRID) [PMID 30804502]; H4C3 (BioGRID) [PMID 30804502]; H4C4 (BioGRID) [PMID 30804502]; H4C5 (BioGRID) [PMID 30804502]; H4C6 (BioGRID) [PMID 30804502]; H4C8 (BioGRID) [PMID 30804502]; H4C9 (BioGRID) [PMID 30804502]; HADHA (BioGRID) [PMID 31536960]; HADHB (BioGRID) [PMID 31536960]; HDAC11 (IntAct/BioGRID) [PMID 23752268]; HDAC6 (IntAct/BioGRID) [PMID 26496610, 35676659]; HERC2 (BioGRID) [PMID 25476789]; HLA-C (BioGRID) [PMID 33961781]; HLA-DQB1 (BioGRID) [PMID 33961781]; HMOX2 (BioGRID) [PMID 31536960]; HNRNPL (BioGRID) [PMID 28611215]; HSPA5 (BioGRID) [PMID 21988832]; HSPD1 (BioGRID) [PMID 33961781]; HULC (BioGRID) [PMID 32572027]; HUWE1 (IntAct/BioGRID) [PMID 26496610]; IFNLR1 (BioGRID) [PMID 33961781]; IGHM (BioGRID) [PMID 33961781]; INS (BioGRID) [PMID 32457219].
CPT1A interacts with ITLN1 (BioGRID) [PMID 33961781]; KBTBD7 (IntAct/BioGRID) [PMID 21988832]; KCNK1 (BioGRID) [PMID 33961781]; KCNK3 (IntAct) [PMID 36012204]; KIF14 (BioGRID) [PMID 31586073]; KLRD1 (BioGRID) [PMID 33961781]; LDHA (BioGRID) [PMID 32859246]; LGR4 (BioGRID) [PMID 24639526]; LMBR1L (BioGRID) [PMID 31073040]; LPP (BioGRID) [PMID 22939629]; LYN (BioGRID) [PMID 23503679]; MAGEA8 (BioGRID) [PMID 33961781]; MAP1B (BioGRID) [PMID 35777956]; MFSD4A (BioGRID) [PMID 33961781]; MOV10 (BioGRID) [PMID 22658674]; MTCH2 (BioGRID) [PMID 31536960]; NDUFA2 (BioGRID) [PMID 22939629]; NDUFA4 (BioGRID) [PMID 27499296]; NDUFA8 (BioGRID) [PMID 31536960]; NDUFB9 (BioGRID) [PMID 31536960]; NDUFS1 (BioGRID) [PMID 22939629, 31536960]; NDUFS5 (BioGRID) [PMID 31536960]; NDUFS7 (BioGRID) [PMID 31536960]; NDUFS8 (BioGRID) [PMID 31536960]; NDUFV1 (BioGRID) [PMID 22939629, 31536960].
CPT1A interacts with NEURL4 (IntAct) [PMID 29426014]; NPC1 (BioGRID) [PMID 33144569]; NPDC1 (BioGRID) [PMID 21988832]; NPTN (BioGRID) [PMID 33961781]; NR4A1 (BioGRID) [PMID 21988832]; NTRK1 (BioGRID) [PMID 25921289]; NXF1 (BioGRID) [PMID 22658674]; OPTN (BioGRID) [PMID 31723608]; PAK1 (IntAct/BioGRID) [PMID 31980649]; PAK4 (IntAct) [PMID 29100370]; PCBP1 (BioGRID) [PMID 22939629]; PCDHGC5 (BioGRID) [PMID 33961781]; PCK1 (BioGRID) [PMID 21726808]; PDHA1 (IntAct/BioGRID) [PMID 29128334]; PHB1 (BioGRID) [PMID 31536960]; PHB2 (BioGRID) [PMID 31536960]; PIH1D1 (BioGRID) [PMID 28515276]; PJA2 (BioGRID) [PMID 35918402]; PLD3 (BioGRID) [PMID 35007762]; PLD6 (BioGRID) [PMID 35007762]; PLOD3 (BioGRID) [PMID 31536960]; PPP4C (IntAct/BioGRID) [PMID 26496610]; PPT1 (BioGRID) [PMID 26217791]; PRKCI (IntAct/BioGRID) [PMID 31980649]; PRKCZ (IntAct/BioGRID) [PMID 31980649].
CPT1A interacts with PRKN (BioGRID) [PMID 23503661, 35509820]; PRPF8 (BioGRID) [PMID 28515276]; PTPRH (BioGRID) [PMID 28675297]; RAB7A (IntAct/BioGRID) [PMID 26496610]; RAC1 (IntAct/BioGRID) [PMID 31980649]; RAMP2 (BioGRID) [PMID 33961781]; RHOA (BioGRID) [PMID 22939629, 31871319]; RHOC (BioGRID) [PMID 31871319]; RIPK4 (BioGRID) [PMID 26972000]; RMC1 (IntAct/BioGRID) [PMID 33144569]; RNF113A (BioGRID) [PMID 35819319]; RNF2 (BioGRID) [PMID 24457600]; RPN1 (BioGRID) [PMID 31536960]; RPN2 (BioGRID) [PMID 36168628]; RRBP1 (BioGRID) [PMID 31536960]; RYBP (IntAct) [PMID 34316702]; SDC3 (BioGRID) [PMID 28675297]; SDHA (IntAct/BioGRID) [PMID 29128334]; SLC1A1 (BioGRID) [PMID 33961781]; SLC22A4 (BioGRID) [PMID 33961781]; SLC2A1 (BioGRID) [PMID 33961781]; SLC39A9 (BioGRID) [PMID 33961781]; SMIM22 (IntAct) [PMID 29765154]; SNRNP200 (BioGRID) [PMID 22939629]; SPRTN (BioGRID) [PMID 33567341].
CPT1A interacts with TAX1BP1 (BioGRID) [PMID 33545068]; TBC1D9 (IntAct/BioGRID) [PMID 28514442, 33961781]; TGOLN2 (BioGRID) [PMID 35696571]; TIFAB (IntAct) [PMID 32101751]; TIPARP (BioGRID) [PMID 35439318]; TMEM184A (BioGRID) [PMID 33961781]; TMEM59 (BioGRID) [PMID 33961781]; TOMM40 (BioGRID) [PMID 22939629, 31536960]; TOMM5 (BioGRID) [PMID 31536960]; TP53 (BioGRID) [PMID 32807901]; TRIM25 (BioGRID) [PMID 29117863]; TRIM67 (BioGRID) [PMID 36215168]; TSPAN8 (BioGRID) [PMID 33961781]; TTYH1 (BioGRID) [PMID 33961781]; TUBG1 (IntAct/BioGRID) [PMID 26496610]; UBC (BioGRID) [PMID 28190767]; UQCRC1 (BioGRID) [PMID 31536960]; UQCRC2 (BioGRID) [PMID 31536960]; USP50 (BioGRID) [PMID 34976224]; VDAC2 (BioGRID) [PMID 31536960]; VIRMA (BioGRID) [PMID 29507755]; VSIG4 (BioGRID) [PMID 33961781]; WDR5 (IntAct/BioGRID) [PMID 26496610]; YIPF3 (BioGRID) [PMID 31536960]; ZRANB1 (BioGRID) [PMID 33853758, 35944360].